3'-5' exonuclease activity
Danio rerio, Gene Ontology annotations

Catalysis of the hydrolysis of ester linkages within nucleic acids by removing nucleotide residues from the 3' end.

Identifier: GO:0008408
Synonyms: 3'-5'-exonuclease activity
Parent terms: is a exonuclease activity
Child terms with annotated genes: 3'-5'-RNA exonuclease activity (17); 3'-5'-DNA exonuclease activity (11)
Aspect: molecular function
Evidence codes: IBA biological aspect of ancestor; IEA electronic annotation; ISS sequence or structural similarity

Genes annotated directly (1):
- trir (telomerase RNA component interacting RNase): enables, IEA; IBA

Genes annotated directly: enables, IEA (7):
aplf exd3 exosc10 nme7 plex9.2 rexo4 wrn

Shown not to apply (1):
- exd1 (exonuclease 3'-5' domain containing 1): enables, ISS

Further genes annotated to more specific terms (26):
apex1, cnot6a, cnot6l, cnot7, dis3, dis3l, dis3l2, isg20, meiob, mre11a, nme5, nocta, noctb, pan2, parn, pde12, pole, polg, rad9a, rad9b, rexo2, slc52a2, tatdn1, tatdn3, toe1,
usb1
